Organism: Danio rerio
Source: Gene Ontology annotations
Aspect: biological process
Evidence codes: IBA biological aspect of ancestor

Genes annotated directly (1):
- pdgfrb (platelet-derived growth factor receptor, beta polypeptide): involved in, IBA

GO term: positive regulation of smooth muscle cell migration
Any process that activates, maintains or increases the frequency, rate or extent of smooth muscle cell migration.
Identifier: GO:0014911
Parent terms: is a regulation of smooth muscle cell migration; is a positive regulation of cell migration
Regulates: positively regulates smooth muscle cell migration
